Organism: Drosophila melanogaster
Source: FlyEnrichr library GO Biological Process 2018
Set type: genes annotated to a Gene Ontology biological process

Genes (12):
Ptp69D Ptp99A pbl trol mew if RhoGAPp190 tok p130CAS beat-Ia beat-Ic tutl

Gene list: axonal defasciculation (GO:0007414)
